PAX2 (paired box 2)
Homo sapiens, TFLink, small- and large-scale evidence

Targets (86):
ABHD17C, ADAM10, AGBL5, AHCYL2, ALDH1A2, ANAPC13, ARHGAP32, ATF7, ATF7-NPFF, ATF7IP, BRD2, C1orf105, CAND1, CD164, CD55, CDKN2C, CETN3, CLNK, COG5, COX7C, CPEB4, CTNND1, DCUN1D4, DMXL2, DTWD1,
DUT, EHF, ENC1, EPS8, ERAP1, ERBB2, ETS1, FAF1, FAM174B, FAM227B, FBXO38, FRYL, GCG, GLRX, H3C1, IL23R, KRR1, L1CAM, MALRD1, MAML1, MARCOL, MATR3, MOCS2, MRPS30, MUC13,
MYBPC1, MYL12B, NCAM1, NFE2L3, NOP10, NR5A2, NUTM1, PCM1, PDE4D, PEX1, PHLPP2, PIGC, POLB, PPP3CB, PTPRO, SEMA3C, SETD5, SFRP2, SLC4A1AP, SMAD3, SPINK5, SRI, SRP54, SUPT7L, SYTL5,
TMEM106B, TP53, TSPAN8, USP54, VMP1, VPS37A, WT1, YAE1, YARS2, YBX3, ZBTB2
